GO term: peroxisome transport along microtubule
Species: Rattus norvegicus
Database: Gene Ontology annotations
Description: The directed movement of a peroxisome along a microtubule, mediated by motor proteins.
Identifier: GO:0036250
Parent terms: is a organelle transport along microtubule
Aspect: biological process
Evidence codes: IEA electronic annotation; ISO sequence orthology

Genes annotated directly (1):
- Pex14 (peroxisomal biogenesis factor 14): involved in, IEA; ISO
